Organism: Mus musculus
Source: miEAA, NPInter precursor

microRNAs (1):
mmu-mir-150

microRNA set: NONMMUG032599
